Transcription factor: ZNF595 (zinc finger protein 595)
Species: Homo sapiens
Database: ChEA3 tissue library, retina
Content: genes co-expressed with the factor in samples of this tissue

Co-expressed genes (300):
ZNF268, PTPN20, UBE3D, ZNF620, RP11-680E19.1, NME9, CCDC171, ZPBP2, CC2D2B, THAP6, ZNF619, LYRM7, AGBL3, RP11-484L7.1, CFL1P1, ALG9, STK31, AP000641.1, PLA2G4F, AC010886.2, ZNF273, KHDC1, PMCHL2, RP11-453N18.1, GPR83,
LRIG2, TBCK, HDAC1P2, AFG1L, AK9, PLG, OR2AK2, FCRL1, ZNF736, AL365202.1, AC010980.2, RP11-111M22.2, SHPRH, EFHB, AC004076.7, DRC8, ZNF717, IBA57, NUBPL, OR2L6P, GBP6, KLRG1, TEDDM1, CEP162, CYSLTR2,
CCDC81, RP11-646I6.3, UQCRHL, IRGM, AKAP19, KANSL1L, ADH6, RP11-226E21.4, C12orf60, ENTPD1, SLC35A5, CATSPERE, CDKL3, LHCGR, VPS54, HLA-DOA, RSU1P2, YAF2, OR2H2, NUDT16L2P, GABPB2, YIPF4, RP11-124D2.7, C4orf17, RHD,
CTB-179I1.3, GPALPP1, GLB1L3, SPATA1, SDCCAG8, CCDC83, REV3L, RP11-444E17.6, MTCYBP14, DMAC2L, LRP2BP, SPEF2, LINS1, PRH2, LRRTM4, RP11-568K15.1, CIMIP5, RRP8, NDUFAF6, SNIP1, ACSM6, TLL2, AFG2A, AVIL, AGBL4,
RP11-157K17.5, TRMT10B, CEP164P1, FER, CCDC180, CEP43, RP11-203I2.2, RP11-169L17.3, WDR89, MBD5, PUS7L, OR2L5, ABHD1, AC027612.3, CTSLP2, SNX13, DNAH6, RP11-678L1.1, FLG2, EFCAB3, AGGF1P8, RP11-849H4.2, USP6NL, RP11-313J2.1, DCHS2,
ANGEL2, R3HDM2P1, GLYATL1P1, RP1-76C18.1, GTF2IP11, METTL6, CCDC158, ZNF660, ABHD18, ZC3H8, ARHGEF33, POU5F2, GUSBP2, HEPHL1, AC000367.1, HINFP, GLP1R, MTERF1, GPR137C, ZNF124, ZNF429, SLC22A25, RP11-597D13.7, ERVFRD-1, RP3-344J20.1,
ZNF37BP, RP11-124L9.2, TEX35, FER1L5, CCDC90B, AC002429.5, VENTX, GVQW1, NOPCHAP1, UPP2, GOLGA2P5, KIN, RP11-407P18.1, ZNF891, USP17L2, LIN28A, GDPD4, TAGAP, ACOXL, HIBCH, CSMD3, CHST5, BDH1, GTF2IRD2, CYP2E1,
ADCYAP1R1, TPCN2, FCRLA, HNRNPA1P3, TBC1D31, MTHFD2L, FCRL3, ABCB4, RP3-453I5.2, TVP23A, SIRT5, SERTAD4BP, AGO3, ZNF859P, POFUT3, RP11-484L7.2, STKLD1, AC007040.11, PCBD2, PCDHGA8, ST8SIA4, VWA5B1, LAMB4, DFFB, REDIC1,
POLR1HASP, QTMAN, HNRNPCP7, OR2L8, TSEN2, MDM4, RP11-715G15.2, RP11-795J1.2, C1QTNF9, LRRTM1, RP1-319M7.2, RP11-497H16.7, NOX5, ZNF713, AMD1P4, NME7, CD101, CD38, SLC5A9, NPL, SLC60A2, ENPP7P8, ZNF788P, MSANTD1, CRACR2A,
SPP2, SLC1A6, RPAP2, PDE1B, RDH16, TIGD1, AC005154.7, TAMM41, ANKUB1, TCEANC2, ZNF812P, ADCY10P1, SAMD3, RPP14, PRDM14, ZSCAN31, HSPBAP1, C10orf67, ITGAX, ALG14, GUSBP1, TET2, LDHAL6A, ESR2, AC009967.3,
NCMAP, FNTA, FCRL2, SMIM31, MRPL42, RP5-1198O20.5, CLEC3A, HEMK1, DPH6, MAGI2, IRAK3, RP11-146D12.6, RP11-327I22.3, HEATR4, RP11-153I24.5, MTND5P5, KPNA5, USP37, UNC80, NRDE2, SLC18A1, RP11-468O2.1, CTB-164L20.1, KLLN, GPR26,
RP11-175B9.2, FGD2, A2ML1, N4BP2L2, ZBTB16, PLEKHA3, PCDHA9, RP11-1023L17.1, ESR1, SULT1C5P, RFTN2, PACRGL, THADA, EPS15P1, ARPP21, DNAH11, OR13G1, SIDT1, GARIN2, RPS6KA5, NDUFA5P2, ZNF37A, SLC25A40, MTCO3P11, MMS22L
